# ZNF491 (zinc finger protein 491)

Organism: Homo sapiens
Source: ChEA3 tissue library, skin
Content: genes co-expressed with the factor in samples of this tissue

Co-expressed genes (300):
CTAGE7P, RP11-334E6.2, CYCSP35, EIF4BP9, AC073055.2, OR8B5P, RP1-292B18.1, FGF18, MYOG, ZPLD1, RP11-43P5.1, STK33P1, RP11-113I24.1, PAK3, RP4-673D20.6, CHST5, MYADML, RNASEH2B, RP11-93O17.2, UBTFL9, GPR85, DCUN1D3, BCDIN3D, AC138517.6, CDRT4,
PDGFA, RPGRIP1, RPL21P120, DSTNP1, ELAVL3, CACNA1E, PPM1N, FGF8, RP5-994D16.11, GRM3, PTGIR, PAK5, MTHFD2P1, SENP2, FAM178B, TIMM50, NOL4, EFR3B, RHOXF2B, ADH6, WNT3, HAGH, RP11-473P24.2, SULT1A1, HNRNPA1P40,
DOC2B, CTD-2369P2.10, BCORP1, FGF9, CNKSR2, C16orf54, KIAA1210, CTD-2206N4.4, ZSCAN4, SDC3, HMGN1P14, CCDC38, RP11-680E19.1, THEMIS, CTSLP2, ZNF578, PCNX2, EMX2, PCDH17, ZNF70, SLITRK1, SCUBE1, CELF4, LYPD4, RPS3AP46,
HINT3, GPR35, TPI1P2, SYT14, LRRC37A, PGBD4, DPP6, AC026248.1, SLC2A4, NOS1AP, HAUS5, FBXL15, ZNF268, GBP1P1, FAM110B, PCDHB1, RGS11, RUNDC3A, CTD-2062F14.2, ARHGAP44, COA6, RUNX3, MARVELD3, AMER3, MON1B,
GARNL3, KLLN, ABC7-42418200C9.1, TBR1, FBXL17, PPIL6, MIA2, LMO3, ERCC4, RP11-651P23.4, RP1-283E3.4, NICN1, LLNLF-187D8.1, SRRM3, USF1, RP1-296G17.3, CNGB1, OLAH, TTC38, HSP90AB7P, AIPL1, KCNJ3, FAM184B, TPH1, CACNA1A,
ZNF716, CTD-2245F17.3, FOXB1, TIAL1, CNDP1, TOX4, DNM1P46, STAG2, CADM2, POM121L9P, CD47, SAMD12, LGI1, LANCL3, FAM107A, FAM110D, IQCN, PDE11A, PGM5, RP11-231C18.3, SERAC1, CDKL1, FMR1, CASP6, PKDCC,
GCM1, GRIA4, TRIM72, RABEP2, STRIP2, CNR2, RP4-800G7.2, DOK2, MIR9-1HG, OPRK1, ZNF778, SLC25A48, PPARA, RP11-503N18.5, ADRB1, CTC1, PIGX, ARID3A, NOX4, CCDC158, FUT2, GPATCH2, PPIAL4G, CH17-60O17.11, IGHVII-44-2D,
ZNF66, LRRC4C, GABBR2, PLCE1, MS4A10, ASGR1, MS4A2, SHOX, KAT8, GRIN2B, UBTFL11, RHD, GDPGP1, CCNDBP1, RP4-569D19.5, SPATA21, CELF5, C10orf67, RNF122, ZNF333, TRIM41, SAMD3, HES7, MRPS23, CD3G,
MMACHC, ZNF74, SFI1, ALG14, NIFKP4, GPLD1, RAD51C, PCDHB9, HNF1B, LNP1, RIPPLY3, SRCIN1, FADS3, REX1BD, MVP, DAW1, ZSWIM1, SYCP3, DENND4A, SPATA4, MIR1915HG, CEP19, HNRNPA1P54, MYO3B, GRIN2A,
RP11-451G4.2, ARHGEF38, AP000244.11, C2orf76, ZNF100, IL1RAPL1, IGHVII-62-1, AF111168.1, RP11-586K12.7, RP5-1114G22.1, RP11-475F14.1, RP11-541G7.4, IGHVIII-47-1, IGLVVII-41-1, RP11-598G2.1, IGHVIII-67-3, GU182338.2, CTD-3216D2.4, USP9YP36, RP11-726G23.8, LL22NC03-102D1.16, RP11-5K16.3, RP4-655C5.7, GU182352.6, CH17-223I5.10,
ELOCP10, ELOCP34, IGHVIII-26-1, RP11-529J17.5, RP11-536C10.17, RP11-395E19.5, RP11-468N14.8, RP11-76H14.5, IGHD3OR15-3A, IGHD3OR15-3B, AC005042.1, AC006499.9, AC008622.1, AC009121.1, AC011380.1, AC012363.1, AC016734.1, AC018902.1, AC022210.1, AC026449.1, AC055866.1, AC063956.1, AC063956.2, AC069499.1, AC073130.2,
AC104581.1, AC105009.1, AL138751.1, AL158839.1, AL162426.1, AL356135.1, AP001888.1, CH17-184J24.2, CH17-184J24.3, CH17-184J24.4, CH17-220P3.1, CH17-220P3.2, CH17-220P3.3, CR759815.1, CR847794.1, CT476828.15, CT476828.7, CT476828.8, GU182339.6, GU182343.5, GU182351.11, GU182354.3, GU182354.5, GU182358.3, IGHD1-1
